sodium ion import across plasma membrane
Arabidopsis thaliana, Gene Ontology annotations

The directed movement of sodium ions from outside of a cell, across the plasma membrane and into the cytosol.

Identifier: GO:0098719
Synonyms: sodium import; sodium ion import into cell
Parent terms: is a sodium ion transmembrane transport; is a inorganic cation import across plasma membrane
Aspect: biological process
Evidence codes: IBA biological aspect of ancestor

Genes annotated directly: involved in, IBA (8):
NHX1 NHX2 NHX3 NHX4 NHX5 NHX6 NHX8 SOS1
